Organism: Homo sapiens
Source: Probes & Drugs

Targets (3):
- SRC (SRC proto-oncogene, non-receptor tyrosine kinase): biochemical pActivity 6.4
- EGFR (epidermal growth factor receptor): biochemical pActivity 8.1; cellular pActivity 7.4
- ABL1 (ABL proto-oncogene 1, non-receptor tyrosine kinase): biochemical pActivity 6.82

Compound: PD084901
